# granular layer of caudal dentate gyrus

Organism: Homo sapiens
Source: Harmonizome dataset Allen Brain Atlas Prenatal Human Brain Tissue Gene Expression Profiles
Set type: tissue
Association: gene-tissue associations by differential expression of gene across tissues
Measurement: gene expression by microarray

High expression (1279):
NMNAT3, C5orf46, PCDHGB1, COMMD3, FLRT3, TMEM70, GLRX, ZFAND6, SEMA5A, SIRT4, SILC1, PERM1, POLR3GL, KCNMB4, CNOT2, PSMD14, ARHGEF25, VRK1, KCNIP3, TASP1, C1QTNF2, RAB5IF, ZNF804A, EMX2, CDH10,
KLF12, CCNJL, MEX3B, MED26, FGFR1, ARHGEF3, IFI6, ATF7, TRPM8, MYH6, ARMC8, TFB1M, ZNF148, ADAMTS1, ZFPM2, ODC1, VAMP4, CCDC85A, CHN2, PDPK1, NRP2, SULF2, KLHL2, FAT4, PCDH20,
PPARG, OSBPL5, ZNF2, ARF4, ESYT3, TXNL1, TSPAN18, SEMA3C, HPS4, CDK17, TLL1, LSM1, ZNF778, RHCG, LINC02877, CYP2R1, PROX1, CNEP1R1, EPHA7, GMDS, CIAO1, LOC283861, GSAP, GRIN2A, PLRG1,
MAGEH1, SH2D6, CLSTN2, DPF3, TSLIG2, DUSP29, AKIP1, NR3C2, MYL7, SLC16A7, NELL1, LARGE1, ARMC1, PGBD4, LINC01554, ACTR3, PTPN12, PCDHB5, PCDHB10, CCNG2, DNAJC28, MED19, FAHD1, SEMA4D, TCF15,
PCID2, LOC100131289, SAT2, IREB2, RAF1, THAP11, ISLR2, SCAMP1-AS1, DUSP12, TRAM1L1, SORT1, NDP, MFN1, USF1, B4GALT1, FAM216B, OSBPL9, LOC399900, ZNF337, ZNF713, WDR70, ETFB, MYCL, RHEB, VXN,
KCTD16, MARCHF5, CSTF3, TAF11, H4C16, TIPE3, KBTBD7, ZNF682, KCNJ6, NFIA, GALNT18, IRS1, UCK1, PIGX, CBY1, LINC00526, STIM2, UBE2E3, ZSCAN31, ZNF419, SLC26A10P, ATG16L1, COL19A1, FBXO33, NME9,
LOC100270746, MINPP1, PCDHB11, SNHG8, ZNF333, NPTXR, PTP4A2, SNCB, C9orf72, MPO, PTPRO, RMND1, MLLT11, EPHB3, SUSD4, DHDDS, TDRD9, ERCC5, YRDC, APBA2, TSPAN15, ZNF786, STAMBPL1, SUSD6, TOR3A,
NEUROD1, GNAQ, G3BP2, SLA2, PPM1B, YTHDF2, NFIB, SLC1A6, LIPE, ABHD2, SPINK1, ABI1, TXNDC9, PEX5, SIAH1, MAP2K5, LINC00602, TWF1, LOC646517, YARS2, TRIM33, FAM241B, ZC2HC1B, ZC3H7A, SVBP,
LRTM2, JAKMIP2, GLRX5, MRPL46, LITATS1, DHX29, DRG1, SEMA5B, NFKBIL1, STX18, RWDD2A, MPLKIP, SNX29P2, PCDHGC3, TMC2, RXYLT1, FAM131A, ALPK1, DLGAP1, LOC646719, FAM201A, NAF1, SLC25A17, LOC389705, CNN2,
POLB, EDC3, EIF4A2, SKP1, ZDHHC17, HIKESHI, ZBTB20, MRTO4, RERG, BLOC1S4, PPDPFL, C8orf76, YY1P2, GOSR1, TNFSF4, IGFL2, EEF1A1P12, ARSB, CHUK, SLC25A38, MYDGF, LINS1, CALCB, MBIP, FICD,
IZUMO2, PSMD5, CYP2U1, FAM194C, HMGN4, PMS2P3, RSL24D1, LOC649294, SUMO2, COA6, UNC79, MAP3K9, NTF3, TNFRSF10B, ARV1, SEC61B, TIGD1, XPR1, LYSMD2, KALRN, RPP38-DT, EBNA1BP2, NDUFS5, PTPRG, WNT5A,
GPN3, PGBD3, RABEPK, EOLA1, PLCXD2, TCEAL2, RPA2, BAG5, CELSR2, CTNNB1, NFE2L3, HPCAL1, SDHAF2, LINGO2, MRPL20, ATG3, DPY30, SAA4, PWWP2A, NSMF, XIAP, KDM4C, HPF1, KDM7A-DT, MAPK8IP3,
DNAJC12, NUP85, ZNF214, P2RX6, SOCS5, GTPBP8, ZNF18, UBA3, GBGT1, CRYAB, ABLIM3, TTLL11, ZNF789, NFE2L3P2, UTP23, SNAP47, CASR, TIMM22, AFMID, MAGEF1, CDK8, VPS18, EID3, GFOD2, BOLA2,
SEC22A, TTC5, CNOT8, PDP2, MTERF3, EXD2, STRAP, USP10, GOLGA7, CECR2, CNPY2, MCTS1, RADIL, RLIM, ERH, BEND5, EIF2B5, PIGY, ASB8, GRIK2, HLA-DRA, ILDR2, YPEL4, SMIM14, RSPO2,
HINT3, PKP2, TM2D3, COQ6, EN1, AFTPH, SPG21, TSSC4, INIP, ZNF536, FAM90A1, CCDC59, ZNF146, SLITRK3, ZNF74, VPS37A, ACADS, PES1, ATP5PF, SH3BP5, HARS2, NRP1, IER5, MOB2, TMEM205,
CHCHD1, SNUPN, SUPT7L, PCDHB9, TRIAP1, CDC23, HPCA, SDHAF1, TMEM198, DTX2P1-UPK3BP1-PMS2P11, IPO11, FLJ16124, SS18L2, FNBP1L, VPS26A, TSLIG3A, TRAPPC3, ARHGEF9, DSTN, DDX5, PTPRS, ZNF32, MRPS5, IFT70B, ZNF547,
GOSR2, MALSU1, DMXL2, SAR1B, PIGM, NSUN6, TK2, ZFP37, COPS3, PLEKHA3, ZNF639, ELP6, MFAP1, TRMT61B, EXOG, SRPX, PSMD6, FBXO21, DNAJB9, TMEM9, BMI1, COG6, MTMR6, FRMD8, MED31,
SLC25A42, RAB7B, TPTEP1, RBM48, CUL1, ASNS, NCOA4, PIGL, TMEM68, C3orf70, POLR3K, DGKI, EID2, APMAP, SPTLC1, IGF2R, C1orf52, IFT38, RNF144A, LINC00588, LRRC8D, OSTM1, PMS2P10, B4GALNT1, ZNF215,
TMEM9B, PDIA5, EEF1E1, SPIN3, MCCC1, PTCD2, DNAJC3-DT, GTF2I, KLHL35, ILF3-DT, ALG5, PSMA3, LYRM1, KHDRBS3, SLAIN1, TNFSF8, TMCO2, ST13, TRAPPC4, TIMM23, ALKAL1, MRFAP1L1, LOC100286895, LIPT1, PTPRJ,
EAPP, CRK, ZBTB6, YY1, KLHDC8A, SRP9, PDK1, CSNK2A3, GCC1, PSMB4, NHLH2, METTL21A, FGL2, LCMT2, LOC441228, MRPS17, DSTNP3, SUSD1, LOC644006, FBXO11, PGBD5, CAAP1, ANKRD37, BRF2, KCNH8,
TMEM128, PER1, NFYA, TSC22D1, MTMR7, VPS29, DIRAS2, ZBTB16, TSEN2, TOR1A, PSMB1, RNF139, EPHB2, GRM6, SOWAHC, SLC30A3, TMEM43, LOC401052, NBEAL1, IMP3, ZNF596, HDGFL2, NCK1, DMRT3, IFITM10,
CYB5A, MOCS3, MRPS11, ZNF250, SLIT3, PCDHGA2, ACAD8, UBQLN4, NREP, TRIM23, SPMIP2, ADAMTS18, SNX9, UBR3, PSMA5, GSS, RNF113A, ZFTA, MSANTD4, RBP1, SOWAHB, MAFK, KDM4A, PPP1R15B, UTP18,
LOC344382, BID, UTP3, GATAD2B, RBMX2, CRAMP1, DUSP1, TBC1D7, MTPN, DHX32, ZNF542P, F2RL3, FASTKD3, NETO1, PICSAR, LOC100133211, MIDEAS, CALCOCO1, TCEAL4, USP47, GPHRB, CXCR5, PRO2012, DAXX, ATG101,
CCNC, UBE2E1, TCF4, RBX1, KANSL2, ARRDC1-AS1, C1orf74, FEM1A, MTSS1, TMUB2, TIMM44, FAM201B, RNF146, ZAR1, ADPRM, NRXN1, COIL, CALML5, ZNF506, NDUFS5P7, ZKSCAN7, SYTL5, XPNPEP1, TIPRL, NFKBIA,
PRRT1, TSNAX, HTR3A, PHYHIP, PDCD10, FBH1, ANKIB1, TMEM179, HSDL1, SNRK, DNAJB11, SRRD, UBE2G1, C15orf40, ANXA13, PRKAB1, AP2A2, C11orf58, NAE1, C17orf58, SRSF12, KCNIP4, MUC12, GABARAPL2, RRP9,
RASD1, COP1, TSHZ1, PAK1IP1, SLC22A5, KLHL7, GNG10, FAIM, GLIS1, PEX11A, EGLN1, RSL24D1P11, RNF11, CACNG5, SRP19, GDF9, MRPL54, MRPL18, DCLK3, MRFAP1, UNC119, LINC01521, COX16, MYCNOS, ZFR,
LAMB1, TAF5, TAB1, ZNF57, UBAP2L, PMS2P1, NPAS2, CD96, CCDC34, PMS2P2, TRMT2A, MED10, ATPSCKMT, FLJ32154, STRADA, PITHD1, TCP1, CHST2, BET1, DDX10P2, POMP, SELENOT, TAF6L, CSTF2, MTUS2,
PKIG, FGF9, RPP14, ZNF608, CSNK1G3, MYL11, KLHDC2, EFNA1, MORF4L1, BRK1, SPTY2D1, QTMAN, DAPK1, POC5, PCDHB14, RB1CC1, CDC123, GPR155, TNK2, C18orf32, DGKG, CTNNBL1, ACVR1, TOMM34, SEMA7A,
YPEL5, DDX10, RAP2C, CEP78, PACC1, SCGN, LAMTOR5, ENOX1, UXS1, FPGS, SRR, OBI1, RFX3, CLCC1, PLEKHN1, CLBA1, ASH1L-AS1, PSMA2, AGO4, TATDN3, MAD2L2, TMX2, BOD1L2, FAM20B, BPNT2,
CSKMT, LOC100289230, ACTR8, NUDT22, NDUFAB1, CHST12, VPS45, ZBTB49, H3-3A, CIAO2B, CCDC17, VSIG2, RAB11FIP2, ZNF548, SAYSD1, BZW1, MSLN, IFT70A, SDHAF3, WAC, MAP3K7, HDIP1, SAFB2, ERICH5, PTGES3,
LTV1, HEATR3, RBL2, SAXO2, SH2B1, LOC100132249, RALB, HERC4, PGAM5, RIPPLY2, LAMTOR1, FAM89B, SEPHS1P1, PI4KB, SARNP, POPDC3, TBC1D22B, TYW2, TMEM14B, PRICKLE3, TANGO6, RAB2A, CHMP5, CAVIN4, JPT1,
SNX18, PCSK6, PCCB, NEUROG2, RRAS2, NBPF4, ZNF622, OTUD6B, POP5, STUM, ZNF488, SLC35B3, RNF152, LINC00907, UQCRFS1, ST20-AS1, G2E3, COL13A1, GIT2, LAGE3, NHLRC1, PCDHB13, NR1D1, ZDHHC23, HNRNPC,
ELOC, MORF4, CYP39A1, STON2, C5orf47, C22orf15, SLC25A28, MSGN1, ILKAP, HDHD5, SPAG4, ERP44, GLT8D1, TXN2, ZNRF3, KLHL30, MDN1, BIVM, CELF3, FAM120B, MRPL24, TDP2, ZNF692, NFYC-AS1, CCDC12,
SMOC1, RABGAP1, C2orf81, TMEM106B, DDX21, EXOSC7, EHD1, RRAGD, RAB28, LOC148413, C1R, CRYBG2, DYNLT1, TAOK3, HSD11B1, PCDHB2, TVP23C, LYSMD1, ARID4A, ZSCAN9, CA9, SELENOH, PIGF, SPIN1, AP4B1,
WDR5B, GON7, KCNAB1, TTC1, CENPBD1P, TMED10P1, BOD1, MSTN, ZNF382, TERF2IP, VDAC2, DPM1, APIP, EIF2B2, ARL16, ACTR6, CISH, USP2, SMG8, RAB7A, USP22, TENT4B, ZNF688, RRAGA, TSPYL1,
DNAH3, SRP14, TIMM17A, RCHY1, PMS2P4, DNAJC18, TRANK1, SYNPR, XDH, MRPL44, DDRGK1, EPS15L1, MAP3K1, ARHGEF12, LYSET, CELF5, AFF2, FEM1C, UBE2V2, USP24, STARD3, COQ10B, AZIN1, MRPS21, TMEM242,
PEX13, YIPF5, TMEM74, FYB2, FAM182B, SH3BGR, DCAF13, OR6X1, ZNHIT3, MAIP1, PRAM1, PSMA1, CTBP2, TMED2, DIP2B, CREB1, ZNF671, FAM8A1, BAALC-AS2, ARL14EP, BTRC, ZNF304, ETFBKMT, TRIM24, CHERP,
RGS17, EMX2OS, FHIP2A, REV1, COL25A1, EFNA3, PDE1C, PSMA6, RHOT1, RNF8, GTF2F2, NGDN, EIF2B1, DCC, THRA, LOC389831, SS18L1, DR1, HSPA13, NUCKS1, DNAJC5B, ATF5, ABHD13, TAF2, WDFY3,
ME2, ZNF669, CPSF7, SLC44A5, SLC8B1, DDX24, RPL39L, CT47B1, ARL8B, TM2D2, TXNIP, PUS3, ASNSD1, FAM32A, ARL6IP1, PSMB3, YTHDC1, RNPEP, CDC37L1, EIF5A, DHRS1, LOC729317, TEX2, NT5C3A, AKAP17A,
DCLRE1B, ZNF334, SDAD1, TACC2, AHCTF1, H3P6, SDF2, C19orf25, LYPD4, LOC729839, NAALAD2, BCHE, CC2D1B, ATP5MJ, KCNRG, TMED10, LRRC27, FCRL5, DCUN1D5, DXO, WDR59, TEX10, PLAA, PPP3CA, CCDC90B,
CBLN4, APRG1, ZNF41, C12orf42, AFG3L2, UBAC1, USH1C, NALCN, CASP3, ECE1, RNF166, MTCP1, MUC21, TIMM10, MINAR1, BTBD10, METTL18, FLRT1, ZNF791, SYT10, NSMCE3, PARD3, EPHB1, PCDHGA7, MST1R,
PFDN2, LYN, CLCN6, AGRP, DCAF5, ZXDA, RPL3, RUNDC1, GNG2, PHF6, GEMIN2, PICK1, PCDHGA12, GDF2, EIF3A, ARL3, RBM5, MKRN1, LBP, LOC554206, KMT5B, KRT35, TXNRD1, DENND1B, PLPP1,
FEZ1, MMP11, YOD1, STMN1, LUC7L, PTGFR, MANBAL, BZW2, METTL13, OR4K1, EFCAB7, GTF2A2, CCT7, CIART, TFB2M, RBM26, SIRT5, ZCCHC17, U2AF1L4, RPP40, STK35, CLPTM1L, ZUP1, ZNF155, SARS1,
CCT5, MPC2, ZMAT2, CDC27, PMS2P5, UBE2J2, SPATA31D1, GABRR1, RNF24, TTF1, SUCLG1, SYT6, LOC729603, RAB30, FAM106A, C6orf58, TGFBRAP1, PMS1, ARMC10P1, LINC02912, BDNF, TMEM161B, MMADHC, NUP42, GABRB3,
NFIL3, ZBTB17, LRP11, XCL2, ZNF319, FAM174A, NRG2, VHL, NCBP2AS2, CFAP36, LRAT, UNC80, ZNF410, PAIP1, PCMTD2, CEP19, RTN1, PEX6, PCDHB4, EMC8, TRIM37, LINC01547, PRPF40B, SIGLEC12, SEC62,
LTO1, WDR90, KPNA1, RNF34, PDE1B, SUMO1, SPATA2, MRPL55, DDX54, RAMP2-AS1, ERLEC1, IFT54, SLC1A2, MRPL32, ETS2, AQP7, INPP1, NCKAP5, FKBP1A, NUDT6, PAQR7, MRPS23, STX1B, NUDCD2, PSMG3-AS1,
LINC01278, XTBD1, RBM45, BIRC6, PTCD1, AKAP10, ZBTB14, PANK1, GABRA2, STAG3L2, DCAF1, LRRFIP1, MIR9-2HG, TTI2, LINC02210, LOC727799, YJU2B, IKBKG, COPB1, EXO5, TIPE1, CACNA2D3, ING3, PCDHB8, LOC100132306,
RAB40B, GARNL3, ESRP2, RPRM, MYH7, CYP7B1, NECAP1, SLBP, ETFA, MUL1, FBXL5, SUMO1P1, PDCD2, HS2ST1, ZNF454, KCNG2, BCL10, CFAP69, EPHA4, TFDP1, TAF1A, UCN, ANKRD65, DISP3, EEF1AKMT2,
PHAX, YEATS4, NTRK3, LOC145837, PSD, LDHC, FOXR1, ZFAND3, MED1, RUNDC3A, STX6, PRADC1, FRMD4B, SMIM11, HECTD1, CHMP2B, MRPS30, KLK7, ABCB8, PUM3, LOC100129434, AP1G1, TAFA2, BCLAF1, ADAM20,
ZNF746, GEMIN8P4, RRAGC, GALK1, EID2B, CHIC1, ITGBL1, ATMIN, LOC728739, CCPG1, PSMG3, TMEM203, RPP38, OXSM, CCDC81, ZBTB5, CENPW, TSFM, PLPP7, SPANXN5, LOC100129138, SCAND3, FBXO22, BHLHE22, NATD1,
LOC200726, NEUROG1, TMEFF1, EPB41L4A-AS2, PSMA4, SIRT1, NANOS2, EXT2, TOP2B, ABCF1, COL14A1, TIGD3, SWI5, MRPL3, SOX4, ZNF133, PAPSS1, SIPA1, C1QL3, ZNF235, SHB, ANAPC1P1, CCL18, ARF5, LGALS8-AS1,
M6PR, WDR25, USP20, HNF4A

Low expression (330):
FASTKD2, SLC39A8, KLHDC1, GRB10, SLC25A24, SMAD2, RNASEL, ATP2B4, STK39, GNAI1, UGDH, PDE4B, STARD4, ABCA10, FAM89A, FARP1, LPAR4, ST8SIA1, MEIS2, HEYL, ASTN2, SIPA1L2, ZDHHC2, LRRC8C, MVK,
PLEKHA1, MTMR2, XYLT1, RASGRP3, PTPN18, DCBLD2, SPON2, CYB5R2, WEE2-AS1, TPTE, ARL4A, KAZN, MATN3, MINDY2, SOCS3, POU3F2, PPP2R5A, HSD17B11, MYOF, ELAPOR2, AMY1B, PTPRB, PID1, PBX3, IER5L,
EFR3A, GALT, SOAT1, LHFPL2, TLE1, JAG1, AKAP12, SLC16A6, FBN1, SERTAD4-AS1, EPHB6, LDLR, PCDH11Y, SDC1, C3AR1, HMGCS1, DHCR24, CD58, EPB41L4A, FDFT1, TENT5A, FLI1, SRP14P1, GGA2, CXXC4,
PROM1, OSBPL1A, CDIN1, TNFAIP3, OSBPL10, LSS, TOX, SPTLC2, RPS6KA2, MMAB, SSH1, ARHGAP17, CYB561A3, C12orf75, LOXL2, FAM124B, PATL1, OSBPL3, SPSB1, CABLES1, CLVS2, PCSK2, LAYN, STAP2, PPA2,
DPH3P1, NABP1, ABCC9, CNMD, NBDY, COL18A1, SREBF2, ARID5B, TMEM255A, MYOM1, TRERF1, SLC16A5, ZNF462, CTBS, PAICS, SLC16A6P1, CRYBB1, PIK3IP1, WDR4, POLD4, MYC, AP1S2, FCGR2A, PARD6B, CD300A,
DNER, SIK1, LRRC39, KMT5A, TOX3, VEGFC, CCDC183, LUM, ORMDL2, CAST, OXTR, TNFAIP8, SMC2, CLMN, FAM162B, PPBP, VAT1L, GUF1, ULK4P3, INSIG1, SERTAD4, TRIB2, GTPBP6, GPCPD1, TLE4,
IL3RA, DAB2, FADS1, NR3C1, ADGRL3, RGCC, LAMA4, DZIP1L, USP6NL, TC2N, PHETA2, PTGFRN, FZD4, ARSG, SWAP70, ITM2A, EVA1C, SOWAHD, CITED2, PDE11A, CASP4, PTCHD1, EIF2D, BORCS5, SVEP1,
SLC29A1, ACKR3, FOXL1, DFFA, EGFR, CLEC14A, PKN3, MBNL2, SOX8, MRPL48, ZNF469, UGGT2, TFEB, TAMALIN, ACAT2, PDGFD, PIGP, MC1R, MYO1F, CYP51A1, AMY2A, TRMT10A, MVP, CFAP20DC, PRSS12,
NUDT4B, S100A13, RAB31, ADGRA1, CTSV, AJAP1, TMEM65, CCDC150, EGFLAM, STN1, AKAP13, AMMECR1, MCAM, FAM181B, CD19, PPARGC1A, C18orf54, FLJ30901, TRPV3, SRGAP1, ZBTB11, NTAN1, DERL3, MEGF6, CNTN3,
PABPC5, ELOVL7, GNB4, VAV3, CASQ1, MAN2A1, KLF3, EFCAB11, NADK2, SDK2, MID2, ZKSCAN8P1, PANK2, ETV1, TEAD4, IL4R, BUB1B, LOC440934, H19, ATF3, CNTN2, B3GNT7, OLFML2A, PRPS1L1, IVD,
DUSP10, EFHC1, CLEC3B, CCDC6, TTF2, APLN, PRDM16-DT, ADAMTS7, CPAP, KCNJ5, CCNA1, RPE65, LOC100130691, SYNE3, TSPAN10, POMGNT1, SERPINA1, SORCS1, ACTA1, TIMP3, EXT1, ELAVL2, CUX2, OSTF1, GIMAP2,
CORO1C, ZNF366, GBP3, TMTC2, EMCN, ARHGAP45, FAT1, CLPB, PLAAT1, LPP, NETO2, LDLRAD4, C15orf62, MYO5C, FOXP1, SLC16A4, ATP1B2, MAPK9, GRIA4, PRELID2, ACVRL1, SUGT1P4-STRA6LP-CCDC180, GSTK1, GLTP, IFI44,
BCL6B, FAM13A, MN1, SNTG2, CITED4, ADGRL2, PPP1R15A, IFI27, WNT7A, MECOM, LDB2, SOX5, SYK, LINC-PINT, ASMTL, ARHGEF19, TRAM2, GALNT7, ACOT9, C2CD5, PLCE1, RAC2, ARX, PRICKLE2, SMCO4,
SCD, PPP1R3B, POU3F1, LRATD1, IPCEF1
